keratan sulfate catabolic process (GO:0042340)
Homo sapiens, miEAA, GO Annotations indirect mature

microRNAs (62):
hsa-let-7b-5p, hsa-miR-103a-3p, hsa-miR-106a-5p, hsa-miR-106b-5p, hsa-miR-107, hsa-miR-155-5p, hsa-miR-17-5p, hsa-miR-181a-5p, hsa-miR-181b-5p, hsa-miR-181c-5p, hsa-miR-181d-5p, hsa-miR-1827, hsa-miR-20a-5p, hsa-miR-20b-5p, hsa-miR-23b-3p, hsa-miR-25-5p, hsa-miR-3190-3p, hsa-miR-335-5p, hsa-miR-340-3p, hsa-miR-3612, hsa-miR-3664-3p, hsa-miR-3689d, hsa-miR-3944-5p, hsa-miR-4252, hsa-miR-4282,
hsa-miR-4433a-3p, hsa-miR-4519, hsa-miR-4537, hsa-miR-455-3p, hsa-miR-4695-5p, hsa-miR-4722-5p, hsa-miR-4760-3p, hsa-miR-4768-3p, hsa-miR-484, hsa-miR-495-5p, hsa-miR-510-5p, hsa-miR-512-5p, hsa-miR-519a-3p, hsa-miR-519b-3p, hsa-miR-519c-3p, hsa-miR-519d-3p, hsa-miR-520d-5p, hsa-miR-524-5p, hsa-miR-526b-3p, hsa-miR-548az-5p, hsa-miR-548t-5p, hsa-miR-5690, hsa-miR-6134, hsa-miR-6499-3p, hsa-miR-650,
hsa-miR-6516-5p, hsa-miR-658, hsa-miR-664a-3p, hsa-miR-665, hsa-miR-6771-3p, hsa-miR-6808-5p, hsa-miR-6827-3p, hsa-miR-6840-3p, hsa-miR-6851-5p, hsa-miR-6893-5p, hsa-miR-93-5p, hsa-miR-940
